GO term: interchromatin granule
Species: Danio rerio
Database: Gene Ontology annotations
Description: A class of nuclear body measuring 20-25 nm in diameter and distributed throughout the interchromatin space, linked together by thin fibrils. They are believed to be storage centers for various snRNAs, snRNPs, serine/arginine-rich proteins and RNA polymerase II. A typical mammalian cell contains 25-50 clusters of interchromatin granules. Interchromatin granule clusters do not contain the heterogeneous nuclear RNA-binding proteins (hnRNPs).
Identifier: GO:0035061
Synonyms: ICG
Parent terms: is a nuclear body
Aspect: cellular component
Evidence codes: ISS sequence or structural similarity

Genes annotated directly (1):
- cpsf6 (cleavage and polyadenylation specific factor 6): located in, ISS
